Set: hsa-miR-1283
Species: Homo sapiens
Database: Harmonizome dataset TargetScan Predicted Conserved microRNA Targets
Link: http://www.targetscan.org/cgi-bin/targetscan/vert_70/targetscan.cgi?mirg=hsa-miR-1283
Set type: microRNA
Association: target gene-microRNA associations predicted using conserved miRNA seed sequences
Measurement: association by computational motif search

Genes (751):
XPO5, ARRDC1, POLR2B, PI4K2B, UBR5, CDC40, STON1, SKIC8, NEDD9, SPIN1, ZNF24, MLLT10, ARFGAP3, GPM6B, UBR7, CDK11A, DNAJB7, NIPBL, NUFIP2, PLEKHH3, MTA1, TCTN2, ATXN2, ACTL6A, FLVCR1,
ESRP1, ATOH7, SLC35F5, SPIN2A, ATP2A2, ACACA, FAT4, MAFF, SPIN2B, FAM133A, PWWP2A, MTF2, BAG4, TUSC2, PIWIL4, DNMT3B, CDCA7L, TXLNG, SAXO6, TRABD2B, NCOA2, SEC23A, ELOVL2, ZNF292, SLC1A3,
MUTYH, SERAC1, EHD4, SIPA1L1, NPAS3, XPOT, CNPPD1, SRSF1, DNA2, PDZRN3, DLL4, NEU1, HOXB3, L3MBTL4, AFF3, SIRT1, OSBPL10, PITPNA, DHX32, ANP32E, TMEM50B, HES1, TPST1, PPM1D, DLD,
NEUROG1, HP1BP3, CEP20, CROT, SMOC2, ZCCHC10, CH25H, HS6ST3, GALNT7, FZD5, DPYSL4, VGLL3, GNE, IER5, SKIL, CPEB4, LTN1, C4orf33, SRC, CALU, ADIPOR2, MZT1, USH1G, PNN, ANGPTL5,
NEBL, LRRC40, GABRA1, MCM7, FOXO3, CNEP1R1, RECQL, SENP7, KLF11, CDON, PPP2R5E, SERTAD2, JAZF1, PRRG4, KCNK1, NXF1, DIRAS2, WNK1, NCBP3, TCF4, TCF7L1, DDX17, SRSF6, ZYG11B, MYO5A,
SBF2, LINGO3, HOXD3, MECP2, SLAIN1, ADD1, FBXO22, NHLH2, HTR7, PPIP5K2, PCNP, RBM18, SPATS2L, FGD4, NCBP2, TBC1D15, CLEC16A, GLCCI1, SCAMP1, BMI1, SLC7A14, MAP7, NAMPT, JADE2, EPHA5,
COMMD3-BMI1, USP25, LRBA, BEND2, U2AF1, POMGNT1, LUC7L, HNRNPA3, BRINP3, ARHGAP42, ACVR2B, SP4, PTPRB, TMSB15A, TRIT1, UHRF1, CITED2, COIL, FBXL17, RSBN1, DIPK1A, SUFU, CELF2, AKAP19, PHLPP1,
ULK2, SIK1, KCNA1, NFYB, UBAP2L, ZFX, ATXN7L1, FRY, MROH9, POU4F2, NOG, DENND1B, MAP3K2, AKAP6, SULT4A1, PPP1R26, CSTF3, HOOK3, PPP1R2, NYNRIN, ELOF1, UBQLN2, LCORL, SECISBP2L, MRPS18C,
SORCS1, SNAP25, LSM14B, TMEM47, SCN5A, ZPLD1, SRSF5, ZFP36L2, SMOC1, TUT7, CLMN, CBX4, GTF2B, ATF4, LRCH4, UBE3C, PPP2CA, TTF2, PPP4R3B, MTMR11, WAC, ETF1, PCSK9, GAD2, TEAD1,
TSEN34, PDE4D, SLC25A12, H3-3B, NT5C3A, BAZ2B, EIF3A, EIF4G2, RFX1, EFNB1, TMEM165, ENAH, CAND1, RUNX2, EPHA3, RBM47, DROSHA, PTPRK, TFDP2, EBF2, U2SURP, ZNF75D, MATR3, TPD52L3, CASP8AP2,
FOXO4, ANKRD13A, METTL9, TRPS1, VCPIP1, SHISA6, PDCD4, GRM3, SERPINF2, MTSS1, PPP1R15A, CLNS1A, BRWD1, SOD2, KMT5A, PIKFYVE, ATL2, ZKSCAN5, ABHD3, SESTD1, PRDM1, MID1, MBNL2, PIP4P2, SORL1,
DDIT4L, TRPC4, TGFBR1, SLITRK4, SYNPR, PAIP1, CLASP1, CDH2, TXN2, NAV3, MALT1, ITPKB, PTPN2, SEC23IP, AHI1, FBLN1, RBM3, FKBP1A, NFATC1, SLC30A6, IFRD1, SATB1, CYP2U1, CNTNAP2, TMPO,
ADAR, VAMP2, N4BP2, KLHL28, KREMEN1, PRKAA1, SETD7, NEUROD4, SPNS1, WDR5, SEC62, NEDD4, ARL4D, TSHZ1, SNX18, PSIP1, ADGRG2, ARFGEF3, NAB1, FOXC1, HOXB5, NCKAP5, QKI, UBTF, ALKBH5,
SH2D1A, GIPC2, BIVM, FGF14, CELF4, ATXN1, KAT6A, TMTC1, PRDM2, GNAQ, PTPRZ1, DCBLD2, STXBP5, SP3, HSBP1, PHC3, TOX, PTK2, SYT1, PCDH19, MTCL2, SMCR8, RAI14, LUC7L3, KDM6A,
ZNF22, PDCL, ZFYVE16, UTY, RNPS1, UBR2, SALL3, STK4, HECTD4, DNAJA2, KCNMA1, PDZD4, CYLD, FAT3, STX12, GTF2I, MRGBP, RLIM, GSPT1, ZZZ3, ETV5, PCMTD1, TNFRSF11B, NCOA6, ATP2B1,
CNOT1, DMXL2, NUP35, EGR2, NDFIP1, SEMA4G, ZMYM2, SOX1, AMMECR1L, NEU3, PTCH1, TNKS, RNF183, LLGL2, GTPBP1, MOXD1, NIPA2, MTUS1, BSDC1, MYT1L, NKTR, USP27X, ZFHX4, UBE3A, BHLHE41,
MEX3B, TMCO1, MYO16, ST6GALNAC1, QSER1, NFATC3, NEUROG2, RRAGD, RORB, PHF2, MEF2A, SIX4, SOX6, NUDT11, MIA3, CREB3L2, MKLN1, TERF2IP, CPEB2, CEBPD, NPTX2, ZSWIM6, LYSMD1, RAB9B, FOSL1,
H3-3A, VGLL4, SIAH1, HHEX, MAN1A2, MEF2C, TMEM182, DKK2, NBEA, KDELR1, CBX3, RBM22, CCND1, PCGF5, VSX1, HOXB6, TRIB1, TIPARP, IGF1, LIFR, PURB, ASAP2, VAMP4, YAF2, YY1,
MAPK10, NBEAL2, NDEL1, ARK2C, ZNF396, CASK, TBC1D4, ODC1, SCN4B, LRRC8D, LRP1B, UBE2E3, INTS2, LRATD2, NPTX1, KDM7A, PUM1, TBX15, ARF6, SETD1A, SYNCRIP, GPATCH8, ZFHX3, CDC42SE2, ARHGAP11A,
RNF44, HDGFL3, TCF7L2, ADGRG1, FZD3, TAFA5, GAS1, BBX, SMARCA2, BRPF3, ZNF326, HNRNPA0, RAD21, HIPK2, KAT6B, GET4, OLR1, PARP8, SREK1IP1, FRMD4A, RCE1, PAFAH1B2, UBE2L3, AGGF1, UBN1,
BRD1, CUX1, ADGRL2, TMF1, WASF2, TOP2B, SMARCA5, CHIC1, IGDCC4, MAP3K1, RIMKLA, GPR153, CLCN4, SLITRK3, SF3A3, B4GALT1, MAPK12, ARL4C, ARX, ELAVL1, ZNF618, FCHO2, CELF1, FRS2, TRNP1,
OLFML2B, NPAS4, PURA, OLA1, PTPN12, KANK4, BAZ1B, NLGN4Y, RFC1, ZNF275, KLLN, ATP7A, OXR1, TULP4, HCFC1, CHST11, NCOA3, PBX1, GPR82, BIRC5, NMNAT2, MTMR3, CXADR, RANBP2, DCAF7,
ID4, KLF12, NFIB, HHAT, LRRC59, KCNA5, PDE4A, EGR3, SNX6, EGFLAM, KDM3B, POGK, HOXA5, ARL4A, USP30, HOXA7, PPP2R2A, ACTN2, CMTM4, CASZ1, TCAP, ZNF503, SMPD3, ETS1, RIF1,
MBD2, RICTOR, NXPE3, KIAA0408, USP47, SLC4A4, NCOA1, CUL3, GPM6A, HES5, HNRNPD, PEG10, ERCC6L2, SDF2L1, CASC3, CMIP, LMO4, FAM53B, SLC6A1, FAM219A, MEGF10, MSL2, KIF11, SOX11, AGO1,
DENND4B, DNAJC6, UNC5C, TENM3, GNL1, USP33, SLC35F1, ERLIN2, SDC2, ARL8B, MIER1, SLC39A9, GNAL, NRAS, BTBD3, SLC41A2, ABCA1, GOLT1B, EBF3, BCLAF1, PTP4A1, AFF4, STK38L, CBLL1, CDIP1,
RAB22A, BAHD1, EIF5A2, CCNG2, UPF1, PHC2, FOXP1, DCP1A, PPP3CA, DNALI1, YWHAQ, KRAS, PLCXD3, GPCPD1, IDE, ARID2, TBC1D22B, LRCH2, CTDSPL2, IGF1R, NLGN4X, ATAD2B, RAB11FIP1, ATP2B4, IGSF3,
BCL2L11, SETD1B, RDH10, TMEM164, CUX2, NRXN3, BEND4, ERMP1, WEE1, DLG2, RUNX3, TLCD4, RUNX1T1, FAM168B, GZF1, CRTAP, DCP2, SRSF3, SELENON, WIPI2, TLN2, SBNO1, LPP, EFNA2, GMDS,
INSR, FUT9, RAB8B, FAM120C, MOSMO, TELO2, INO80D, CPSF6, WNK3, RBFOX2, NR3C1, LIN54, UBE2W, LIN7C, MXD1, CLCN5, BTRC, TLK1, IMPG2, CTDSP2, CCDC6, PHIP, MMGT1, ZC3H12C, PRP4K,
SLC5A3, GAB1, PCGF3, TMEM33, APBB2, HMGA2, DPY19L4, TNRC6C, KCNN3, TMEM215, PPP1CB, SLC6A17, PIP4K2B, ETNK1, AEBP2, HDAC4, TAL1, RPS6KA2, TRIM25, DNAL1, E2F2, LCOR, SOCS4, PPM1E, ALDH7A1,
RIMOC1, CPPED1, ELK4, SIRT5, BMPR2, BCAT1, SLC25A53, SPOPL, GFPT1, RPS6KA6, MSRB3, CAPRIN1, SH3TC2, SLF2, IQSEC1, A1CF, MTCL3, ERBB4, ZNF516, PDK3, HS2ST1, NEXMIF, LIN28A, ASPNAT, ALG10B,
SYT7
